Gene set: Xeroderma pigmentosum, group A
Species: Homo sapiens
Database: Enrichr library DisGeNET
Set type: genes associated with a disease
Resource: https://www.disgenet.org

Genes (39):
- ATM (ATM serine/threonine kinase)
- ATR (ATR checkpoint kinase)
- CEP164 (centrosomal protein 164)
- CYP1A1 (cytochrome P450 family 1 subfamily A member 1)
- CYP2A6 (cytochrome P450 family 2 subfamily A member 6)
- DHFR (dihydrofolate reductase)
- ERCC1 (ERCC excision repair 1, endonuclease non-catalytic subunit)
- ERCC2 (ERCC excision repair 2, TFIIH core complex helicase subunit)
- ERCC3 (ERCC excision repair 3, TFIIH core complex helicase subunit)
- ERCC4 (ERCC excision repair 4, endonuclease catalytic subunit)
- GAPDH (glyceraldehyde-3-phosphate dehydrogenase)
- GTF2H1 (general transcription factor IIH subunit 1)
- GTF2H2 (general transcription factor IIH subunit 2)
- GTF2H3 (general transcription factor IIH subunit 3)
- GTF2H4 (general transcription factor IIH subunit 4)
- GTF2H5 (general transcription factor IIH subunit 5)
- H1-0 (H1.0 linker histone)
- HIF1A (hypoxia inducible factor 1 subunit alpha)
- MMD (monocyte to macrophage differentiation associated)
- MT-CO2 (mitochondrially encoded cytochrome c oxidase II)
- MT-TA (mitochondrially encoded tRNA alanine)
- NLN (neurolysin)
- NR1H2 (nuclear receptor subfamily 1 group H member 2)
- OPN4 (opsin 4)
- OPRM1 (opioid receptor mu 1)
- PCNA (proliferating cell nuclear antigen)
- POLH (DNA polymerase eta)
- PTGS2 (prostaglandin-endoperoxide synthase 2)
- SDS (serine dehydratase)
- TGFBR1 (transforming growth factor beta receptor 1)
- TP53 (tumor protein p53)
- XAB2 (XPA binding protein 2)
- XAF1 (XIAP associated factor 1)
- XDH (xanthine dehydrogenase)
- XIAP (X-linked inhibitor of apoptosis)
- XPA (XPA, DNA damage recognition and repair factor)
- XPC (XPC complex subunit, DNA damage recognition and repair factor)
- XRCC1 (X-ray repair cross complementing 1)
- XRCC6P5 (X-ray repair cross complementing 6 pseudogene 5)
